Organism: Xenopus laevis
Source: Alliance of Genome Resources disease annotations
Evidence codes: IEA electronic annotation

Associated genes (24):
- herc2.L (HECT and RLD domain containing E3 ubiquitin protein ligase 2 L homeolog): implicated via orthology, IEA based on HERC2 (Hsa)
- herc2.S (HECT and RLD domain containing E3 ubiquitin protein ligase 2 S homeolog): implicated via orthology, IEA based on HERC2 (Hsa)
- irf4.L (interferon regulatory factor 4 L homeolog): implicated via orthology, IEA based on IRF4 (Hsa)
- irf4.S (interferon regulatory factor 4 S homeolog): implicated via orthology, IEA based on IRF4 (Hsa)
- kitlg.L (KIT ligand L homeolog): implicated via orthology, IEA based on KITLG (Hsa)
- kitlg.S (KIT ligand S homeolog): implicated via orthology, IEA based on KITLG (Hsa)
- mc1r.L (melanocortin 1 receptor L homeolog): implicated via orthology, IEA based on MC1R (Hsa)
- mc1r.S (melanocortin 1 receptor S homeolog): implicated via orthology, IEA based on MC1R (Hsa)
- mmp9.2.L (matrix metallopeptidase 9 gene 2 L homeolog): implicated via orthology, IEA based on MMP9 (Hsa)
- mmp9.2.S (matrix metallopeptidase 9 gene 2 S homeolog): implicated via orthology, IEA based on MMP9 (Hsa)
- mmp9.S (matrix metallopeptidase 9 gene 1 S homeolog): implicated via orthology, IEA based on MMP9 (Hsa)
- oca2.L (oculocutaneous albinism II L homeolog): implicated via orthology, IEA based on OCA2 (Hsa)
- rab27a.L (RAB27A, member RAS oncogene family L homeolog): implicated via orthology, IEA based on RAB27A (Hsa)
- rab27a.S (RAB27A, member RAS oncogene family S homeolog): implicated via orthology, IEA based on RAB27A (Hsa)
- slc24a4.L (solute carrier family 24 member 4 L homeolog): implicated via orthology, IEA based on SLC24A4 (Hsa)
- slc24a4.S (solute carrier family 24 member 4 S homeolog): implicated via orthology, IEA based on SLC24A4 (Hsa)
- slc45a2.L (solute carrier family 45 member 2 L homeolog): implicated via orthology, IEA based on SLC45A2 (Hsa)
- tpcn2.L (two pore segment channel 2 L homeolog): implicated via orthology, IEA based on TPCN2 (Hsa)
- tyr.L (tyrosinase L homeolog): implicated via orthology, IEA based on TYR (Hsa)
- tyr.S (tyrosinase S homeolog): implicated via orthology, IEA based on TYR (Hsa)
- tyrp1.L (tyrosinase-related protein 1 L homeolog): implicated via orthology, IEA based on TYRP1 (Hsa)
- tyrp1.S (tyrosinase-related protein 1 S homeolog): implicated via orthology, IEA based on TYRP1 (Hsa)
- vdr.L (vitamin D receptor L homeolog): implicated via orthology, IEA based on VDR (Hsa)
- vdr.S (vitamin D receptor S homeolog): implicated via orthology, IEA based on VDR (Hsa)

Further genes annotated to more specific terms (127):
edn3.S, sox10.S, ltv1.L, mitf.S, dtnbp1.L, raf1.L, mitf.L, hspa1a.S, tp63.S, tbc1d4.L, cxcr4.L, sox10.L, ednrb.L, hgf.L, fgfr2.L, g6pd.L, adam10.L, flna.S, cat.2.S, celsr1.L, abcc2.L, c4a.L, ikbkg.L, gpr143.L, myo5a.L,
snai2.L, hspa1a.L, ercc2.L, dtnbp1.S, krasl.L, dstyk.S, cxcr4.S, bloc1s6.L, sod2.L, ap3d1.L, sod2.S, pofut1.L, adar.S, kit.L, tgfb1.S, tlr2.S, snai2.S, fgfr3.L, arx.S, plcd1.S, ercc4.L, fgfr2.S, abcb6.L, cat.2.L, cat.3.S,
kit.S, stk11.L, ap3d1.S, comt.2.S, mbl2.L, tbc1d4.S, ifng.S, ccl5.L, ddb2.S, cat.3.L, tnf.L, spred1.S, ercc3.L, mlph.L, ifng.L, dstyk.L, celsr1.S, cacna1f.L, ctla4.L, slc24a5.S, pola1.S, ercc5.L, tlr2.L, spred1.L, cat.L,
hps5.L, nf1.L, tnf.S, hps6.L, dct.L, ptpn22.L, bloc1s6.S, cast.S, cast.L, comt.L, xpa.L, hps4.L, tgfb1.L, lyst.L, arx.L, braf.S, slc24a5.L, ddb2.L, bloc1s5.L, nf1.S, g6pd.S, esr1.L, xpc.L, edn3.L, myo5a.S,
ednrb.S, ccl5.S, hps1.S, foxd3.S, krasl.S, plcd1.L, fgfr3.S, raf1.S, hps3.L, sash1.S, ap3b1.L, slc2a3.L, lrmda.L, mlph.S, foxd3.L, adam10.S, ctla4.S, polh.S, tp63.L, gpr143.S, bloc1s3.L, braf.L, comt.S, esr1.S, stk11.S,
hgf.S, flna.L

Disease: pigmentation disease
A skin disease that is characterized by discoloration of the skin.
Identifier: DOID:10123
Synonyms: Ito Syndrome; Pigmentation Disorder; Pigmentation Disorders; Schamberg's disease; Schamberg disease; Schambergs disease
Parent terms: is a skin disease; is a Pathologic Processes
Child terms with annotated genes: xeroderma pigmentosum (9); yellow nail syndrome (2); ADULT syndrome (2); dyschromatosis symmetrica hereditaria (1); dyschromatosis universalis hereditaria (2); Griscelli syndrome (6); inflammatory poikiloderma with hair abnormalities and acral keratoses (1); X-linked reticulate pigmentary disorder (1); terminal osseous dysplasia (2); Bloch-Sulzberger syndrome (1); Partington syndrome (2); neonatal jaundice (3); acanthosis nigricans (7); Cafe-au-Lait Spots (4); Hyperpigmentation (20); Waardenburg Syndrome Type 4 (6); Hypopigmentation (85)
